methylthioribulose 1-phosphate dehydratase activity
Danio rerio, Gene Ontology annotations

Catalysis of the reaction: S-methyl-5-thio-D-ribulose 1-phosphate = 5-(methylthio)-2,3-dioxopentyl phosphate + H2O.

Identifier: GO:0046570
Synonyms: 5-methylthioribulose-1-phosphate 4-dehydratase activity; methylthioribulose-1-phosphate dehydratase activity; S-methyl-5-thio-D-ribulose-1-phosphate hydro-lyase activity; S-methyl-5-thio-D-ribulose-1-phosphate hydro-lyase[5-(methylthio)-2,3-dioxopentyl-phosphate-forming]
Parent terms: is a hydro-lyase activity
Aspect: molecular function
Evidence codes: IBA biological aspect of ancestor; IEA electronic annotation; ISS sequence or structural similarity

Genes annotated directly (1):
- apip (APAF1 interacting protein): enables, IEA; ISS; IBA
